Organism: Homo sapiens
Source: KEA3, ARCHS4.coexp library
Content: genes co-expressed with the kinase across public RNA-seq samples

Co-expressed genes (300):
A2M ABCA1 ABCD1 ABHD12 ABR ACP5 ACSL1 ADAM28 ADAP2 ADORA3 AIF1 AKAP13 ALOX5 AP1B1 APLP2 APOC1 APOC4-APOC2 APOE AQP4 ARAP1 ARHGAP26 ARHGAP31 ASAH1 B3GNT5 BHLHE41
BMP2K BRI3 C1QA C1QB C1QC C2 C3 C3AR1 C5AR1 CAMK1 CAPG CCR1 CCR5 CD14 CD163 CD163L1 CD302 CD4 CD68 CD81 CD83 CD84 CD86 CEBPB CEBPD
CLCN7 CLEC5A CLEC7A CMKLR1 COL23A1 CPVL CREG1 CSF1R CSF2RA CTSB CTSD CTSH CTSL CTSZ CXCL16 CYBB CYFIP1 CYP27A1 DAB2 DAGLB DENND3 DMXL2 DOCK4 EEPD1 EMILIN2
ENG EPB41L2 EPB41L3 ETNPPL FAM20A FAM20C FCER1G FCGBP FCGR1A FCGR1BP FCGR2B FCGR2C FCGR3A FCGRT FGD4 FLVCR2 FMNL2 FMNL3 FNIP2 FOLR2 FPR3 FRMD4A FTH1 FTL FUCA1
GAA GAL3ST4 GASK1B GBGT1 GLUD1 GLUL GM2A GNS GPNMB GPR137B GPR34 GPR84 GPX1 GPX1P1 GRAMD4 GRN GSN HAVCR2 HBEGF HEXB HK3 HLA-DMA HLA-DMB HLA-DRB1 HLA-DRB4
HLA-DRB5 HMOX1 HNMT HSPA7 IFI30 IFNGR1 IFNGR2 IGHV8-51-1 IL13RA1 IRAK3 IRF5 ITGAX ITGB2 ITPR2 JDP2 KCNK13 KCTD12 KIAA0930 LACC1 LAIR1 LAMP1 LAPTM5 LGALS9 LGMN LHFPL2
LILRB1 LILRB4 LILRB5 LPAR6 LPCAT2 LRP1 LTC4S LY86 LY96 LYVE1 MAFB MAN2B1 MANBA MAP3K8 MARCO MCOLN1 MEF2A METRNL MGAT1 MKNK1 MMP19 MMP9 MPP1 MRC1 MS4A4A
MS4A6A MS4A7 MSR1 MYO7A MYO9B NAGA NFKBID NFKBIE NPC2 NPL NR1H3 OGFRL1 OLFML2B OLR1 P2RY12 PADI2 PALD1 PDE4A PDGFB PFKFB3 PI4K2A PIK3R5 PILRA PILRB PLA2G7
PLAUR PLCB2 PLD2 PLD3 PLEKHM2 PLEKHO2 PLTP PLXDC2 PLXND1 PSAP RAB20 RAB31 RAB3IL1 RAB7B RAPGEF1 RASGEF1C RASSF4 RGL1 RGS1 RHBDF2 RIN3 RNASE1 RNASE6 RNASET2 RNF130
SAT1 SDC2 SELENOP SEMA6B SFMBT2 SGK1 SH2B3 SH3TC1 SIGLEC1 SIGLEC10 SIGLEC9 SIRPA SLAMF8 SLC11A1 SLC15A3 SLC16A10 SLC16A3 SLC1A2 SLC1A3 SLC23A2 SLC2A5 SLC31A2 SLC36A1 SLC37A2 SLC39A12
SLC43A2 SLC49A3 SLC7A7 SLC8B1 SLCO2B1 SPARCL1 SPP1 SPRED1 SRGAP2 ST6GAL1 STAB1 SYK TAF1C TBC1D8 TBXAS1 TCIRG1 TFEC THBD THEMIS2 TLN2 TLR2 TLR4 TM6SF1 TMEM106A TMEM51
TMEM52B TMEM86A TMIGD3 TNFRSF11A TNFRSF14 TNFSF12-TNFSF13 TNFSF13 TNS3 TOM1 TPCN1 TPP1 TREM2 TRPM2 TTYH3 TYMP TYROBP UNC93B1 USP36 VASH1 VMO1 VSIG4 WDFY3 WDR81 WDR91 ZMYND15

Kinase: MERTK (MER proto-oncogene, tyrosine kinase)
